Gene list: Aneurysm of sinus of Valsalva
Species: Homo sapiens
Database: Enrichr library Rare Diseases AutoRIF ARCHS4 Predictions
Set type: genes associated with a disease
Resource: https://amp.pharm.mssm.edu/geneshot/

Genes (200):
ACO1, NDST1, HDLBP, H6PD, HPX, ADH6, VARS1, VTN, CFHR5, FMO3, ABL1, PLG, MOGS, F9, CPB2, OAF, C8A, CFHR2, ZDHHC5, TRAM2, SERPINF2, CFHR1, CES1, ISOC2, SHMT1,
BAAT, LRP5, ORM2, TRIM28, GANAB, CYP4A22, HRG, ARG1, EPHX1, PCYT2, DPYS, CYP2D6, AOX1, SERPINA4, SLC22A7, HAO2, NUCB1, LRRC59, UGT1A4, CERS2, CFHR3, LMNB2, NOMO1, P4HB, PTBP1,
BHMT2, CYP2C8, SLC38A3, APOC2, RANGAP1, ANKRD52, COL18A1, EIF4G1, SLC39A7, AGXT, AKR1C4, CFHR4, C5, TAT, SURF4, ERF, INHBC, FCN2, GNMT, RBP4, ADH4, PON1, AKT1, NACC1, UGT2B7,
APOA5, MST1, ORM1, ANGPTL3, SERPINA1, C1R, LASP1, UROC1, ALB, AFM, CLUH, PC, RP5-966M1.6, LAMB2, CARM1, VCP, SERPINC1, ITIH4, C1RL, UGT2B10, C4A, F7, PRODH2, SLC12A4, MYH9,
ACTN4, PGLYRP2, MYO1C, HP, TMPRSS6, SLC10A1, NOP9, C3, CYP2C9, C8B, AMBP, PAH, ADH1B, HGFAC, F12, ACTN1, CHPF2, C1S, ABCB11, MGAT4B, HPD, FKBP10, ABCB4, SLC22A1, WDR1,
SMG5, APOF, SEC16B, MTND4P20, LAMC1, NAGLU, STEAP3, GLYAT, GJB1, POR, MASP2, KNG1, ITGB5, APOC1, APOH, BOK, RP4-608O15.3, CYP4A11, APOC4-APOC2, TDO2, AGXT2, SLCO1B1, HAO1, FGG, FTCD,
SAA4, ALDH4A1, ITIH3, CYP2E1, SHC1, CD151, HSD17B6, FGA, SLC25A47, SZRD1, HPR, PCK2, UPF1, LPA, HPN, C4BPA, SEC61A1, GALNT2, C8G, ASGR2, MAT1A, GYS2, PLGLB2, MBL2, CYP8B1,
F2, RRBP1, U2AF2, ITIH1, C3P1, TMEM214, ABCG8, PROC, UGT2B4, SERPINH1, ACOT12, F11, C9, GCN1, F13B, SLC39A14, HGD, FGL1, ACSM5, ZC3H7B, ADH1A, SLC2A2, FGB, CFH, SLC4A2
